Organism: Homo sapiens
Source: LncTarD

Positively regulated targets (1):
- SOX4 (SRY-box transcription factor 4): Gastric cancer, transcriptional regulation, tumorigenesis(+); PMID 32712234

Regulator (lncRNA or gene): DONSON (DNA replication fork stabilization factor DONSON)
